Organism: Homo sapiens
Source: Gene Ontology annotations
Aspect: molecular function
Evidence codes: IDA direct assay; IEA electronic annotation; ISS sequence or structural similarity

Genes annotated directly (2):
- KMT2A: enables, IDA PMID:24235145; IEA
- DNMT3A: enables, ISS; IEA

GO term: protein-cysteine methyltransferase activity
Catalysis of the reaction: L-cysteinyl-[protein] + S-adenosyl-L-methionine = H+ + S-adenosyl-L-homocysteine + S-methyl-L-cysteinyl-[protein].
Identifier: GO:0106363
Synonyms: protein cysteine methylase activity; protein cysteine methyltransferase activity
Parent terms: is a S-methyltransferase activity; is a protein methyltransferase activity; is a S-adenosylmethionine-dependent methyltransferase activity
